Organism: Homo sapiens
Source: Enrichr library COVID-19 Related Gene Sets 2021
Set type: gene sets from coronavirus studies: infection signatures, host interactors and screen hits
Resource: https://maayanlab.cloud/covid19/

Genes (467):
CERS4, STK32C, FBXO6, EXOG, IL17RC, TEP1, UFL1, ST6GALNAC4, FAM8A1, PPP1R12C, MACF1, SLK, CNTLN, LRP8, MUTYH, CC2D2A, ABRA, FUT7, VWA3A, RNASEL, PGLYRP1, CCNJL, ROGDI, OAS1, CDC42EP3,
PLSCR1, ARV1, LAPTM4B, PFKFB4, FAR1, ZNF398, LAMC1, MSTO1, CBX6, CHD2, CLTCL1, ZBTB39, CDKN2A, KDM4D, SNPH, LHPP, KCNJ15, LMO7, HTATSF1, PDSS1, ZNF594, IFITM10, RAD51, SYNE3, ZNF329,
DACH1, ADCY7, COPZ2, KIF26B, BRSK1, CYTH2, APOBEC3B, GRIN3A, MON1B, TRIM56, ARSA, GSTCD, ZNF441, ZBTB16, SLC2A14, ADAM9, TMC4, IRF9, DYSF, ARHGEF16, CORO2A, ATP9B, GCDH, TG, BRD1,
ZNF586, PARP8, AP5B1, KIN, ARFRP1, CUL7, TRIP13, SP100, AGK, TINF2, SCRT2, FPR2, DCUN1D3, APEX2, LCN2, BMP8A, VWA8, IL27, PARP10, CDC20, UNK, PARP11, TLR6, MED13L, ARRDC3,
PGS1, TRIM72, SLFN5, FBXW9, ZNF777, IQCE, CCR1, COL9A2, CCDC120, DLGAP3, RAD18, CITED4, ATN1, GRIP2, RHEBL1, ROR2, AQP9, KMT2C, POLR3GL, FAM89A, GBA2, LRRC45, RBM10, SPON2, PCK2,
TOP3B, PFKFB3, GINS2, GCK, RAB3GAP1, ATP6V0D2, STK11IP, RIN2, MAP3K4, HIRA, DDX39A, APOL2, NAE1, ZNF3, SRSF5, DNAJC13, GOLGA4, CLDN12, XAF1, ESRP2, KBTBD2, TUBGCP6, SUDS3, CHDH, GPNMB,
SIRT4, KTI12, TAF6L, IRF7, D2HGDH, TSTD1, BAG1, SH3RF2, LRRC10B, ITPR3, ARID4A, USP48, SAXO6, DOCK8, DNAJC11, TENM1, CD177, POLD2, DEFA3, CHEK1, RPAP1, ZNF490, WFS1, PBX4, PNISR,
IL18R1, SIDT2, ZDBF2, PITPNM2, HK3, AKR7A3, EHBP1, RIN1, CYB5R2, NBEAL2, BTBD18, GCAT, ATF3, SLC27A3, PRSS8, ZSCAN5A, CRNKL1, CREB5, CPT2, VPS16, APMAP, CDC25C, NAPA, TMEM62, PAIP1,
DUSP4, KATNAL1, GFI1, SPG11, CCL4, KRABD5, BPI, HMOX1, SCYL1, ABAT, ANKRD24, OASL, SIGLEC9, SSH1, ATG4B, PNPT1, TOE1, CHEK2, S1PR2, TDRD6, HP, NKTR, ACSL1, TPX2, GNA11,
SLC25A17, ASCC1, CDT1, COL5A3, KIF11, DEF8, SOAT1, EFTUD2, ZNF397, PIK3R3, INO80, ZC4H2, BCL6, GOLGA7, HORMAD1, ESPL1, ABCC5, GNB5, MTM1, PEX16, TP53INP2, MMP11, CD300A, MAB21L3, PHB2,
RHBDF2, CTDSPL, SEC61A2, METTL14, NLRX1, IL1RN, DNASE1L1, HELZ2, DOCK4, SLC2A13, BUD13, RNF175, NARS2, SLC18B1, IL15RA, NUF2, PLXNA1, THG1L, PHF14, QPCT, VPS33A, STAG1, RRP12, UBOX5, SNX24,
UBE3A, SLFN12, ARHGAP18, HEPACAM2, PRDM10, ARHGAP26, DIDO1, PNMT, NOL3, TMEM88, COQ4, MIER3, CEP128, PAPLN, CLEC4E, ALKBH2, ERC1, FAM219B, MNT, SIGLEC5, ATXN7, CACNA1D, PLA2G15, PI4K2B, SRSF12,
DNAJC17, SEMA7A, TRIM6, ARMCX5, PHF3, EPSTI1, DMXL2, TPM2, RAB42, LATS2, TYW2, CRYZ, GPSM2, NT5DC2, ADAMTSL4, PPL, WDR90, LILRA1, ISL2, EIF2B1, FNBP4, SDC3, AKAP9, FITM2, AKNAD1,
RRM2, ENGASE, PPA1, TRIM25, SLC25A27, MKNK1, FBXL2, SLC6A4, MRGBP, SCARF1, E2F6, ZNF530, MYO9B, DIAPH3, LTF, TTK, KLHDC7B, SCAPER, ULK4, IFIT2, PTK2B, PRR18, MTFR2, APBA3, DRC10,
UNC45B, DISC1, STOX1, PGAM4, PTX3, DHX8, ZNF512, SARDH, FAM216B, GLB1, RIPK3, CLCN2, DHRS9, TREX1, PARP14, S100A9, S100A12, PAQR8, WDSUB1, DLL3, ZNF500, TYMP, NUDT13, ACTA2, ME2,
IFI35, METAP1D, TRAFD1, TOR4A, RFX3, MAPK7, ABTB2, TRIM21, DENND1A, ZNF549, GHDC, ANKS6, SLC2A11, RAPGEF2, TMC6, ZNF311, ORM1, CNTNAP1, MIA, GK, IL1R1, STAT1, GFER, IDI2, UPF1,
NLE1, RAB24, KEAP1, TMEM165, DHRS13, RANBP3, PRICKLE4, ESYT3, BHLHA15, ITGAM, NOC4L, NEDD9, CEACAM8, PHIP, INPP5E, SPRY3, AKAP6, COPB2, ZNF841, FAM185A, AEN, SLC52A2, CMSS1, CD101, KHNYN,
SLC26A4, PRSS53, ENTPD3, BMS1, FAHD1, TRIM22, IFT70A, SERPINB8, PTDSS2, CCPG1, DENND4B, PLS1, NUDT17, COMTD1, ZBTB25, SLC41A1, WDR7, ALPK3, CIMAP1B, ANKS1A, KPTN, CX3CR1, CDH26, EID3, PJA1,
RAB39B, SLC38A9, IFT140, CCL25, UCHL1, USHBP1, SBNO2, ZNF461, NSF, SNX10, DOK4, NLRC5, ANKMY2, FCGR2B, CRY1, PCDHGB6, RNF31

Gene list: Top 500 up genes for SARS-CoV-2 infection in Rhesus macaques at Group 2 dose in PBMCs at 1 DPI from GSE156701
Study: GSE156701
